Pathway: Cadherin signaling pathway
Species: Homo sapiens
Database: PANTHER Pathway, Enrichment Map gene sets
Identifier: P00012

Genes (137):
- CDHR2 (cadherin related family member 2)
- PCDH19 (protocadherin 19)
- CDH5 (cadherin 5)
- PCDH20 (protocadherin 20)
- CDH11 (cadherin 11)
- LEF1 (lymphoid enhancer binding factor 1)
- FZD10 (frizzled class receptor 10)
- PCDHGB1 (protocadherin gamma subfamily B, 1)
- WNT8A (Wnt family member 8A)
- PCDHB15 (protocadherin beta 15)
- WNT3 (Wnt family member 3)
- PCDHA8 (protocadherin alpha 8)
- PCDH11Y (protocadherin 11 Y-linked)
- WNT6 (Wnt family member 6)
- CDH2 (cadherin 2)
- CDH3 (cadherin 3)
- CDH15 (cadherin 15)
- FER (FER tyrosine kinase)
- WNT10A (Wnt family member 10A)
- FZD9 (frizzled class receptor 9)
- PCDHA1 (protocadherin alpha 1)
- WNT1 (Wnt family member 1)
- PCDH1 (protocadherin 1)
- CDH6 (cadherin 6)
- WNT5A (Wnt family member 5A)
- PCDHA10 (protocadherin alpha 10)
- PCDHA11 (protocadherin alpha 11)
- PCDHGA6 (protocadherin gamma subfamily A, 6)
- CTNNB1 (catenin beta 1)
- PCDHGA1 (protocadherin gamma subfamily A, 1)
- PCDHB10 (protocadherin beta 10)
- CTNND1 (catenin delta 1)
- PCDHB2 (protocadherin beta 2)
- CDH9 (cadherin 9)
- PCDHB12 (protocadherin beta 12)
- WNT9B (Wnt family member 9B)
- CDH20 (cadherin 20)
- PCDHA9 (protocadherin alpha 9)
- PCDHB13 (protocadherin beta 13)
- PCDHB1 (protocadherin beta 1)
- CDH10 (cadherin 10)
- CDH23 (cadherin related 23)
- PCDHB5 (protocadherin beta 5)
- PCDHAC2 (protocadherin alpha subfamily C, 2)
- PCDHGB7 (protocadherin gamma subfamily B, 7)
- ACTG2 (actin gamma 2, smooth muscle)
- CDH4 (cadherin 4)
- FAT2 (FAT atypical cadherin 2)
- CDH22 (cadherin 22)
- ACTA2 (actin alpha 2, smooth muscle)
- CDH13 (cadherin 13)
- PCDHGA8 (protocadherin gamma subfamily A, 8)
- FSTL1 (follistatin like 1)
- ACTG1 (actin gamma 1)
- PCDHB6 (protocadherin beta 6)
- WNT10B (Wnt family member 10B)
- PCDHGA10 (protocadherin gamma subfamily A, 10)
- PCDHGB6 (protocadherin gamma subfamily B, 6)
- ACTR2 (actin related protein 2)
- PCDH10 (protocadherin 10)
- PCDHB3 (protocadherin beta 3)
- PCDHA6 (protocadherin alpha 6)
- CTNND2 (catenin delta 2)
- PCDHA2 (protocadherin alpha 2)
- FAT3 (FAT atypical cadherin 3)
- DCHS1 (dachsous cadherin-related 1)
- TCF7L1 (transcription factor 7 like 1)
- ACTB (actin beta)
- PCDHB16 (protocadherin beta 16)
- PCDHA3 (protocadherin alpha 3)
- CDH24 (cadherin 24)
- PCDH7 (protocadherin 7)
- PCDHGA12 (protocadherin gamma subfamily A, 12)
- WNT2B (Wnt family member 2B)
- CELSR2 (cadherin EGF LAG seven-pass G-type receptor 2)
- FZD2 (frizzled class receptor 2)
- WNT9A (Wnt family member 9A)
- WNT8B (Wnt family member 8B)
- CDH12 (cadherin 12)
- FZD6 (frizzled class receptor 6)
- PCDHGA11 (protocadherin gamma subfamily A, 11)
- CELSR3 (cadherin EGF LAG seven-pass G-type receptor 3)
- WNT4 (Wnt family member 4)
- PCDH9 (protocadherin 9)
- PCDHGC5 (protocadherin gamma subfamily C, 5)
- FZD4 (frizzled class receptor 4)
- FZD3 (frizzled class receptor 3)
- PCDHB11 (protocadherin beta 11)
- PCDHAC1 (protocadherin alpha subfamily C, 1)
- PCDHB7 (protocadherin beta 7)
- PCDHGB4 (protocadherin gamma subfamily B, 4)
- CDH17 (cadherin 17)
- CDH1 (cadherin 1)
- PCDHGB2 (protocadherin gamma subfamily B, 2)
- WNT7B (Wnt family member 7B)
- PCDHA13 (protocadherin alpha 13)
- CDH8 (cadherin 8)
- PCDH18 (protocadherin 18)
- PCDH12 (protocadherin 12)
- WNT3A (Wnt family member 3A)
- PCDHB14 (protocadherin beta 14)
- CDHR1 (cadherin related family member 1)
- FZD1 (frizzled class receptor 1)
- PCDH11X (protocadherin 11 X-linked)
- ACTA1 (actin alpha 1, skeletal muscle)
- CDH18 (cadherin 18)
- CDH19 (cadherin 19)
- PTPN1 (protein tyrosine phosphatase non-receptor type 1)
- PCDHA4 (protocadherin alpha 4)
- PCDH8 (protocadherin 8)
- WNT11 (Wnt family member 11)
- ACTBL2 (actin beta like 2)
- PCDHGA3 (protocadherin gamma subfamily A, 3)
- CDH16 (cadherin 16)
- ACTC1 (actin alpha cardiac muscle 1)
- WNT7A (Wnt family member 7A)
- PCDHA7 (protocadherin alpha 7)
- FAT1 (FAT atypical cadherin 1)
- PCDHGA2 (protocadherin gamma subfamily A, 2)
- FZD7 (frizzled class receptor 7)
- PCDHA5 (protocadherin alpha 5)
- CELSR1 (cadherin EGF LAG seven-pass G-type receptor 1)
- PCDHGA5 (protocadherin gamma subfamily A, 5)
- WNT16 (Wnt family member 16)
- TCF7L2 (transcription factor 7 like 2)
- CDH7 (cadherin 7)
- PCDHGA7 (protocadherin gamma subfamily A, 7)
- PCDHGC3 (protocadherin gamma subfamily C, 3)
- FZD5 (frizzled class receptor 5)
- PCDHB8 (protocadherin beta 8)
- PCDHB4 (protocadherin beta 4)
- WNT2 (Wnt family member 2)
- WNT5B (Wnt family member 5B)
- FZD8 (frizzled class receptor 8)
- PCDHGC4 (protocadherin gamma subfamily C, 4)
- PCDHA12 (protocadherin alpha 12)
- PCDH15 (protocadherin related 15)
